TMEM192 (Homo sapiens): relations recorded in curated interaction databases

TMEM192 interacts with ABHD17B (BioGRID) [PMID 33545068]; ACP2 (BioGRID) [PMID 33545068, 33961781]; ACTR6 (BioGRID) [PMID 35271311]; APOB (BioGRID) [PMID 33545068]; APP (BioGRID) [PMID 33545068]; ARL8A (BioGRID) [PMID 33545068]; ARL8B (BioGRID) [PMID 35271311]; ASPH (IntAct/BioGRID) [PMID 28514442, 33961781]; ATP6AP1 (BioGRID) [PMID 33545068]; ATP6V0D1 (BioGRID) [PMID 33545068]; ATP6V1A (IntAct) [PMID 21674799]; ATP6V1B1 (BioGRID) [PMID 21674799]; ATP6V1B2 (BioGRID) [PMID 33545068]; ATP6V1E1 (BioGRID) [PMID 33545068]; ATPAF1 (BioGRID) [PMID 33545068]; B4GALT7 (BioGRID) [PMID 26186194, 33961781]; B4GAT1 (IntAct/BioGRID) [PMID 28514442]; BABAM2 (BioGRID) [PMID 33545068]; BMS1 (BioGRID) [PMID 33545068]; BOLA3 (BioGRID) [PMID 33545068]; CCN1 (BioGRID) [PMID 33545068]; CD226 (BioGRID) [PMID 33961781]; CD28 (BioGRID) [PMID 33961781]; CD63 (BioGRID) [PMID 33545068]; CD83 (IntAct/BioGRID) [PMID 28514442, 33961781].
TMEM192 interacts with CLEC12B (BioGRID) [PMID 33961781]; CLTA (BioGRID) [PMID 33545068]; CNP (BioGRID) [PMID 33545068]; COA6 (BioGRID) [PMID 33545068]; COX6B1 (BioGRID) [PMID 33545068]; CTSA (BioGRID) [PMID 33545068]; CTSC (BioGRID) [PMID 33545068]; CTSD (BioGRID) [PMID 31995728, 33545068]; CTSZ (BioGRID) [PMID 33545068]; CYB5B (BioGRID) [PMID 33545068]; DNASE2 (BioGRID) [PMID 33545068]; EFNA5 (BioGRID) [PMID 33961781]; EIF2B5 (BioGRID) [PMID 33961781]; ERGIC3 (IntAct/BioGRID) [PMID 26186194, 28514442, 33961781]; ERLIN1 (BioGRID) [PMID 33545068]; ERO1A (BioGRID) [PMID 33545068]; EVA1C (IntAct/BioGRID) [PMID 26186194, 28514442, 33961781]; EXTL3 (BioGRID) [PMID 33961781]; FLOT1 (BioGRID) [PMID 33545068]; FLOT2 (BioGRID) [PMID 33545068]; FOXK1 (BioGRID) [PMID 33961781]; FTH1 (BioGRID) [PMID 33545068]; FYN (BioGRID) [PMID 33545068]; GAA (BioGRID) [PMID 33545068]; GALNS (BioGRID) [PMID 33545068].
TMEM192 interacts with GBA1 (BioGRID) [PMID 33545068]; GCSH (BioGRID) [PMID 33545068]; GGH (BioGRID) [PMID 33545068]; GLB1 (BioGRID) [PMID 33545068]; GLG1 (BioGRID) [PMID 33545068]; GNL3 (BioGRID) [PMID 33545068]; GNS (BioGRID) [PMID 33545068]; GOLM1 (BioGRID) [PMID 33545068]; GPRC5A (BioGRID) [PMID 33545068]; GTPBP4 (BioGRID) [PMID 33545068]; GUSB (BioGRID) [PMID 33545068]; GYPA (IntAct/BioGRID) [PMID 28514442, 33961781]; GYS1 (BioGRID) [PMID 33545068]; H2AC14 (BioGRID) [PMID 33545068]; H2AC21 (BioGRID) [PMID 33545068]; H2BC21 (BioGRID) [PMID 33545068]; HAGH (BioGRID) [PMID 33545068]; HEATR3 (BioGRID) [PMID 33961781]; HEXB (BioGRID) [PMID 33545068]; ICAM3 (IntAct/BioGRID) [PMID 28514442, 33961781]; IFI30 (BioGRID) [PMID 33545068]; IL2RA (BioGRID) [PMID 33961781]; IL7R (BioGRID) [PMID 33961781]; JAK1 (BioGRID) [PMID 33545068]; KLRG2 (IntAct/BioGRID) [PMID 28514442, 33961781].
TMEM192 interacts with LAMP1 (BioGRID) [PMID 33545068, 35271311]; LAMP2 (BioGRID) [PMID 31995728, 33545068, 34079125, 35271311]; LAMP3 (BioGRID) [PMID 34079125]; LAMTOR1 (BioGRID) [PMID 33545068, 34079125]; LAMTOR2 (BioGRID) [PMID 33545068, 35271311]; LAMTOR3 (BioGRID) [PMID 33545068]; LDLR (BioGRID) [PMID 33545068]; LEMD3 (BioGRID) [PMID 33961781]; LGALS9 (BioGRID) [PMID 31995728]; LILRA6 (BioGRID) [PMID 28514442, 33961781]; LILRB3 (IntAct/BioGRID) [PMID 28514442, 33961781]; MAN2B1 (BioGRID) [PMID 33545068]; MAP1LC3B (BioGRID) [PMID 33545068]; MAP3K7 (BioGRID) [PMID 31995728]; MAPK8IP3 (BioGRID) [PMID 33961781]; MBLAC2 (IntAct/BioGRID) [PMID 28514442]; MMAB (BioGRID) [PMID 33545068]; MPPE1 (IntAct/BioGRID) [PMID 28514442, 33961781]; MRPL15 (BioGRID) [PMID 33545068]; MRPL30 (BioGRID) [PMID 33545068]; MRPL34 (BioGRID) [PMID 33545068]; MYO1B (BioGRID) [PMID 35271311]; NAPA (BioGRID) [PMID 33961781]; NDC1 (BioGRID) [PMID 33545068]; NDFIP1 (BioGRID) [PMID 33545068].
TMEM192 interacts with NDUFA6 (BioGRID) [PMID 33545068]; NDUFB6 (BioGRID) [PMID 33545068]; NDUFS7 (BioGRID) [PMID 33545068]; NGDN (BioGRID) [PMID 33545068]; NIPSNAP3A (BioGRID) [PMID 33545068]; NPC1 (BioGRID) [PMID 33144569, 33545068]; NPC2 (BioGRID) [PMID 33545068]; NSUN4 (BioGRID) [PMID 33545068]; NT5E (IntAct/BioGRID) [PMID 28514442]; NTRK3 (IntAct/BioGRID) [PMID 28514442, 33961781]; ODAD1 (BioGRID) [PMID 33961781]; PAEP (BioGRID) [PMID 33961781]; PCDHA12 (IntAct/BioGRID) [PMID 28514442, 33961781]; PDCD6 (BioGRID) [PMID 33545068]; PI4K2A (BioGRID) [PMID 33545068]; PLBD2 (BioGRID) [PMID 33545068]; PLD3 (BioGRID) [PMID 33545068]; PLPP2 (BioGRID) [PMID 33545068]; PPT1 (BioGRID) [PMID 33545068]; PPT2 (BioGRID) [PMID 33545068]; PRCP (BioGRID) [PMID 33545068]; PTPRH (BioGRID) [PMID 28675297]; PWWP2A (BioGRID) [PMID 35271311]; RAB14 (BioGRID) [PMID 33545068]; RAB21 (BioGRID) [PMID 33545068].
TMEM192 interacts with RAB5B (BioGRID) [PMID 33545068]; RAB5C (BioGRID) [PMID 33545068]; RAB7A (BioGRID) [PMID 33545068]; RAB9A (BioGRID) [PMID 34079125]; RAMP3 (BioGRID) [PMID 33961781]; RHOB (BioGRID) [PMID 33545068]; RNF149 (BioGRID) [PMID 33545068]; RNF166 (BioGRID) [PMID 33961781]; RPL14 (BioGRID) [PMID 33545068]; RPL7A (BioGRID) [PMID 33545068]; RTP2 (BioGRID) [PMID 33961781]; SAAL1 (BioGRID) [PMID 33961781]; SCARB2 (BioGRID) [PMID 33545068]; SDC2 (IntAct/BioGRID) [PMID 28514442, 33961781]; SDC3 (BioGRID) [PMID 28675297]; SDC4 (BioGRID) [PMID 33961781]; SDCBP (BioGRID) [PMID 33545068]; SEC61A1 (BioGRID) [PMID 33545068]; SEC61A2 (BioGRID) [PMID 33961781]; SEMA4A (BioGRID) [PMID 33961781]; SLC12A2 (BioGRID) [PMID 35271311]; SLC25A10 (BioGRID) [PMID 33545068]; SLC2A1 (BioGRID) [PMID 33545068]; SLC2A3 (BioGRID) [PMID 33545068]; SLC38A2 (BioGRID) [PMID 33545068].
TMEM192 interacts with SLC38A7 (BioGRID) [PMID 35561222]; SLC39A4 (IntAct/BioGRID) [PMID 26186194, 28514442]; SMAD1 (BioGRID) [PMID 33961781]; SMAD3 (BioGRID) [PMID 33961781]; SMAD5 (BioGRID) [PMID 33961781]; SPNS1 (BioGRID) [PMID 33545068]; SQSTM1 (BioGRID) [PMID 33545068]; STK11IP (BioGRID) [PMID 33545068, 33961781]; STOM (BioGRID) [PMID 33545068]; STX4 (BioGRID) [PMID 33961781]; STX8 (BioGRID) [PMID 33961781]; STXBP3 (BioGRID) [PMID 33961781]; SYF2 (BioGRID) [PMID 33545068]; SYNE4 (BioGRID) [PMID 26186194]; SYPL2 (IntAct/BioGRID) [PMID 28514442, 33961781]; TAB1 (BioGRID) [PMID 31995728]; TAB2 (BioGRID) [PMID 31995728]; TFRC (BioGRID) [PMID 33545068]; TMEM106B (BioGRID) [PMID 33545068, 35271311]; TMEM154 (BioGRID) [PMID 33961781]; TMEM59 (BioGRID) [PMID 33545068]; TNFRSF10C (BioGRID) [PMID 33961781]; TNFRSF9 (BioGRID) [PMID 33961781]; TOMM20 (BioGRID) [PMID 33545068]; TPP1 (BioGRID) [PMID 33545068].
TMEM192 interacts with TRDN (IntAct/BioGRID) [PMID 28514442, 33961781]; TSPAN15 (BioGRID) [PMID 33961781]; TSPAN5 (BioGRID) [PMID 26186194]; TSPAN6 (BioGRID) [PMID 33545068]; TTYH1 (BioGRID) [PMID 33961781]; UBE2D2 (BioGRID) [PMID 33545068]; USP1 (BioGRID) [PMID 36352191]; USP9X (BioGRID) [PMID 31995728]; VAMP5 (BioGRID) [PMID 33961781]; VKORC1 (BioGRID) [PMID 33545068]; VRK2 (BioGRID) [PMID 33961781]; XAB2 (BioGRID) [PMID 33545068]; YARS1 (BioGRID) [PMID 33961781]; ZDHHC12 (BioGRID) [PMID 33961781].